Organism: Homo sapiens
Source: Rat Genome Database disease ontology annotations
Evidence codes: IAGP association of genotype and phenotype

Genes annotated directly (3):
- ACTG1 (actin gamma 1): IAGP from ClinVar PMID:25741868
- FRMD5 (FERM domain containing 5): IAGP from ClinVar PMID:25741868
- GJB4 (gap junction protein beta 4): IAGP from ClinVar PMID:25741868

Disease: Hypesthesia
Absent or reduced sensitivity to cutaneous stimulation.
Identifier: DOID:9004369
Synonyms: Hypesthesias; Hypoesthesia; Hypoesthesias; Impaired Sensation; Impaired Sensations; Numbness
Parent terms: is a Somatosensory Disorders
